SNRNP27 (Homo sapiens): relations recorded in curated interaction databases

SNRNP27 interacts with ADSL (IntAct/BioGRID) [PMID 28514442]; AK4 (IntAct/BioGRID) [PMID 28514442, 33961781]; ANAPC15 (BioGRID) [PMID 33961781]; ANKRD50 (BioGRID) [PMID 33961781]; ARF5 (IntAct/BioGRID) [PMID 28514442, 33961781]; ARF6 (IntAct/BioGRID) [PMID 28514442]; ARGLU1 (IntAct/BioGRID) [PMID 26344197, 30698747]; ARMT1 (IntAct/BioGRID) [PMID 28514442, 33961781]; ATL2 (IntAct/BioGRID) [PMID 26496610]; BLVRB (IntAct/BioGRID) [PMID 28514442, 33961781]; BTF3 (BioGRID) [PMID 33644029]; CARD19 (IntAct/BioGRID) [PMID 28514442, 33961781]; CBX8 (BioGRID) [PMID 26496610]; CCDC51 (IntAct/BioGRID) [PMID 28514442, 33961781]; CD2BP2 (BioGRID) [PMID 28561026]; CEP170P1 (BioGRID) [PMID 26496610]; CFAP141 (BioGRID) [PMID 33961781]; CGGBP1 (IntAct/BioGRID) [PMID 28514442]; CHD4 (IntAct/BioGRID) [PMID 28514442]; CHERP (IntAct/BioGRID) [PMID 22365833]; CHMP4C (BioGRID) [PMID 31586073]; CHORDC1 (IntAct/BioGRID) [PMID 28514442, 33961781]; CIT (BioGRID) [PMID 31586073]; CKAP5 (IntAct/BioGRID) [PMID 28514442, 33961781]; CLK2 (BioGRID) [PMID 34133714].
SNRNP27 interacts with CLPP (IntAct/BioGRID) [PMID 28514442]; COL8A1 (BioGRID) [PMID 33961781]; CTNNBL1 (IntAct/BioGRID) [PMID 28514442, 33961781]; CYB5R3 (IntAct/BioGRID) [PMID 28514442, 33961781]; CYCS (BioGRID) [PMID 33961781]; DDX46 (IntAct/BioGRID) [PMID 28514442]; DENR (IntAct/BioGRID) [PMID 28514442, 33961781]; DHX16 (BioGRID) [PMID 2479028]; DIS3 (IntAct/BioGRID) [PMID 28514442, 33961781]; DUSP3 (IntAct/BioGRID) [PMID 28514442]; EEA1 (IntAct/BioGRID) [PMID 28514442]; EEF1A2 (IntAct/BioGRID) [PMID 28514442, 33961781]; EFHD2 (BioGRID) [PMID 33961781]; EHHADH (BioGRID) [PMID 33961781]; EIF2A (IntAct/BioGRID) [PMID 28514442, 33961781]; ESR2 (BioGRID) [PMID 29509190]; ETF1 (IntAct/BioGRID) [PMID 28514442, 33961781]; EZH1 (BioGRID) [PMID 33961781]; FANCD2 (BioGRID) [PMID 31180492]; FEN1 (IntAct/BioGRID) [PMID 28514442, 33961781]; FKBP3 (BioGRID) [PMID 33961781]; GABARAPL2 (IntAct) [PMID 20562859]; GLS (IntAct/BioGRID) [PMID 28514442, 33961781]; GNL2 (BioGRID) [PMID 33961781]; GTF2F1 (IntAct/BioGRID) [PMID 28514442].
SNRNP27 interacts with H2AJ (BioGRID) [PMID 33961781]; H4C1 (BioGRID) [PMID 30804502]; H4C11 (BioGRID) [PMID 30804502]; H4C12 (BioGRID) [PMID 30804502]; H4C13 (BioGRID) [PMID 30804502]; H4C14 (BioGRID) [PMID 30804502]; H4C15 (BioGRID) [PMID 30804502]; H4C16 (BioGRID) [PMID 30804502]; H4C2 (BioGRID) [PMID 30804502]; H4C3 (BioGRID) [PMID 30804502]; H4C4 (BioGRID) [PMID 30804502]; H4C5 (BioGRID) [PMID 30804502]; H4C6 (BioGRID) [PMID 30804502]; H4C8 (BioGRID) [PMID 30804502]; H4C9 (BioGRID) [PMID 30804502]; HAPSTR1 (BioGRID) [PMID 33660365]; HDGFL2 (IntAct/BioGRID) [PMID 28514442]; HDLBP (IntAct/BioGRID) [PMID 28514442, 33961781, 36244648]; HECTD1 (BioGRID) [PMID 29511261]; HERC2 (BioGRID) [PMID 29511261]; HEY1 (BioGRID) [PMID 27129302]; HINT1 (IntAct/BioGRID) [PMID 28514442]; HMGN5 (IntAct/BioGRID) [PMID 28514442, 33961781]; HSPA14 (IntAct/BioGRID) [PMID 28514442]; HTRA2 (IntAct/BioGRID) [PMID 31617661].
SNRNP27 interacts with IFI16 (BioGRID) [PMID 25693804]; IFI27L1 (BioGRID) [PMID 33961781]; IFI6 (BioGRID) [PMID 33961781]; ILKAP (IntAct/BioGRID) [PMID 28514442, 33961781]; JPH3 (BioGRID) [PMID 33961781]; KIF11 (BioGRID) [PMID 26496610]; KIF2C (BioGRID) [PMID 33961781]; LAMB3 (IntAct/BioGRID) [PMID 26496610]; LASP1 (IntAct/BioGRID) [PMID 28514442, 33961781]; LETM1 (IntAct/BioGRID) [PMID 28514442, 33961781]; LINC02910 (BioGRID) [PMID 33961781]; LSM5 (IntAct/BioGRID) [PMID 28514442]; LSM7 (BioGRID) [PMID 33961781]; LUC7L2 (IntAct/BioGRID) [PMID 26186194, 28514442]; MAP1B (BioGRID) [PMID 35777956]; MAPK1 (BioGRID) [PMID 33961781]; MAPK3 (IntAct/BioGRID) [PMID 28514442, 33961781]; MAPRE2 (IntAct/BioGRID) [PMID 28514442]; MCM2 (BioGRID) [PMID 25963833]; MCM5 (BioGRID) [PMID 25963833]; MCTS1 (IntAct/BioGRID) [PMID 28514442]; MEPCE (BioGRID) [PMID 17643375]; MTX3 (IntAct/BioGRID) [PMID 28514442, 33961781]; MYC (BioGRID) [PMID 29467282, 35013218]; MYCN (BioGRID) [PMID 35013218].
SNRNP27 interacts with NAA15 (IntAct/BioGRID) [PMID 28514442, 33961781]; NAA50 (IntAct/BioGRID) [PMID 28514442, 33961781]; NARS1 (IntAct/BioGRID) [PMID 28514442, 33961781]; NCAPD2 (IntAct/BioGRID) [PMID 28514442]; NHERF1 (IntAct/BioGRID) [PMID 28514442]; NRAS (BioGRID) [PMID 30639242]; NUP35 (IntAct/BioGRID) [PMID 28514442]; OTUB1 (IntAct/BioGRID) [PMID 26752685, 28514442]; OXSR1 (IntAct/BioGRID) [PMID 28514442, 33961781]; PAK2 (IntAct/BioGRID) [PMID 28514442, 33961781]; PAK3 (IntAct/BioGRID) [PMID 28514442, 33961781]; PAN2 (BioGRID) [PMID 23398456]; PAPSS1 (IntAct/BioGRID) [PMID 28514442, 33961781]; PARP1 (IntAct/BioGRID) [PMID 28514442]; PBK (IntAct/BioGRID) [PMID 28514442, 33961781]; PDCD10 (IntAct/BioGRID) [PMID 28514442, 33961781]; PEA15 (BioGRID) [PMID 33961781]; PICALM (IntAct/BioGRID) [PMID 28514442, 33961781]; PIN1 (IntAct/BioGRID) [PMID 28514442, 33961781]; PINK1 (BioGRID) [PMID 31300519]; PKM (IntAct/BioGRID) [PMID 28514442]; PLS1 (IntAct/BioGRID) [PMID 28514442, 33961781]; PMAIP1 (BioGRID) [PMID 32913203]; PMVK (IntAct/BioGRID) [PMID 28514442, 33961781]; PPIL4 (IntAct/BioGRID) [PMID 28514442].
SNRNP27 interacts with PPME1 (BioGRID) [PMID 33961781]; PPP1R8 (IntAct/BioGRID) [PMID 28514442, 33961781]; PPP4R3A (IntAct/BioGRID) [PMID 28514442, 33961781]; PRKCD (BioGRID) [PMID 26496610]; PRPF3 (IntAct/BioGRID) [PMID 28514442, 33961781]; PRPF4 (IntAct/BioGRID) [PMID 19615732]; PRPSAP2 (BioGRID) [PMID 33961781]; PRRC1 (IntAct/BioGRID) [PMID 28514442]; PSENEN (BioGRID) [PMID 33961781]; PSMD14 (BioGRID) [PMID 30745168]; PSMF1 (IntAct/BioGRID) [PMID 28514442]; PTPN11 (IntAct/BioGRID) [PMID 28514442, 33961781]; QKI (IntAct/BioGRID) [PMID 28514442, 33961781]; QRICH1 (IntAct/BioGRID) [PMID 28514442, 33961781]; RAB2A (IntAct/BioGRID) [PMID 28514442]; RAF1 (BioGRID) [PMID 36244648]; RBM12 (IntAct/BioGRID) [PMID 28514442, 33961781]; RBM42 (IntAct/BioGRID) [PMID 28514442]; RECQL (IntAct/BioGRID) [PMID 28514442, 33961781]; REST (BioGRID) [PMID 27976729]; RPRD1A (IntAct/BioGRID) [PMID 28514442, 33961781]; RPRD1B (IntAct/BioGRID) [PMID 28514442, 33961781]; S100A13 (IntAct/BioGRID) [PMID 28514442, 33961781]; SAR1B (IntAct/BioGRID) [PMID 28514442, 33961781]; SBDS (IntAct/BioGRID) [PMID 28514442, 33961781].
SNRNP27 interacts with SCRN1 (BioGRID) [PMID 33961781]; SEC23IP (IntAct/BioGRID) [PMID 28514442]; SERF2 (BioGRID) [PMID 33961781]; SF3A1 (IntAct/BioGRID) [PMID 28514442]; SLFN11 (BioGRID) [PMID 33536335]; SLK (IntAct/BioGRID) [PMID 28514442, 33961781]; SNRNP40 (IntAct/BioGRID) [PMID 26186194, 28514442, 33961781]; SNRPA1 (BioGRID) [PMID 33961781]; SNRPE (IntAct/BioGRID) [PMID 28514442, 33961781]; SNRPG (BioGRID) [PMID 28514442, 33961781]; SNRPGP15 (IntAct) [PMID 28514442]; SNRPN (IntAct/BioGRID) [PMID 28514442, 33961781]; SNX3 (IntAct/BioGRID) [PMID 28514442, 33961781]; SNX6 (IntAct/BioGRID) [PMID 28514442, 33961781]; SPCS1 (BioGRID) [PMID 33961781]; SPRTN (BioGRID) [PMID 23254330]; SRPK2 (IntAct/BioGRID) [PMID 22365833, 23602568, 25416956, 34133714]; STK26 (IntAct/BioGRID) [PMID 28514442, 33961781]; SUMO1 (BioGRID) [PMID 33961781]; SYAP1 (IntAct/BioGRID) [PMID 28514442, 33961781]; TKFC (IntAct/BioGRID) [PMID 28514442]; TLN1 (IntAct/BioGRID) [PMID 28514442, 33961781]; TMSB4Y (BioGRID) [PMID 33961781]; TNPO3 (BioGRID) [PMID 33961781]; TOMM34 (IntAct/BioGRID) [PMID 28514442, 33961781].
SNRNP27 interacts with TPP2 (IntAct/BioGRID) [PMID 28514442, 33961781]; TPX2 (BioGRID) [PMID 33961781]; TRIM67 (BioGRID) [PMID 36215168]; TUBA8 (BioGRID) [PMID 33961781]; TXLNA (IntAct/BioGRID) [PMID 28514442]; TXLNG (IntAct/BioGRID) [PMID 28514442, 33961781]; UBA6 (IntAct/BioGRID) [PMID 28514442, 33961781]; UBE2T (IntAct/BioGRID) [PMID 28514442, 33961781]; UBR5 (BioGRID) [PMID 31365120]; UQCR11 (BioGRID) [PMID 33961781]; USO1 (IntAct/BioGRID) [PMID 28514442, 33961781]; USP39 (IntAct/BioGRID) [PMID 19615732]; VAMP3 (IntAct/BioGRID) [PMID 28514442, 33961781]; VRK1 (IntAct/BioGRID) [PMID 28514442, 33961781]; WBP4 (BioGRID) [PMID 34133714]; WDR5B (IntAct/BioGRID) [PMID 28514442, 33961781]; ZBTB2 (BioGRID) [PMID 33301849]; ZC3H18 (BioGRID) [PMID 29298432]; ZGPAT (BioGRID) [PMID 28878014]; ZRANB1 (BioGRID) [PMID 35944360]; ZYX (BioGRID) [PMID 33961781].
SNRNP27 is in a complex with ACIN1 (CORUM) [PMID 12226669]; ALYREF (CORUM) [PMID 12226669]; AQR (CORUM) [PMID 12226669]; BCAS2 (CORUM) [PMID 12226669]; BUD13 (CORUM) [PMID 12226669]; BUD31 (CORUM) [PMID 12226669]; CACTIN (CORUM) [PMID 12226669]; CD2BP2 (CORUM) [PMID 12226669]; CDC40 (CORUM) [PMID 12226669]; CDC5L (CORUM) [PMID 12226669]; CDK12 (CORUM) [PMID 12226669]; CFAP20 (CORUM) [PMID 12226669]; CIRBP (CORUM) [PMID 12226669]; CPSF6 (CORUM) [PMID 12226669]; CRNKL1 (CORUM) [PMID 12226669]; CTNNBL1 (CORUM) [PMID 12226669]; CWC15 (CORUM) [PMID 12226669]; CWC22 (CORUM) [PMID 12226669]; DDX17 (CORUM) [PMID 12226669]; DDX23 (IntAct/CORUM) [PMID 12226669, 14681455, 26912367, 30765414, 30975767]; DDX39B (CORUM) [PMID 12226669]; DDX3X (CORUM) [PMID 12226669]; DDX41 (CORUM) [PMID 12226669]; DDX46 (CORUM) [PMID 12226669]; DDX5 (CORUM) [PMID 12226669].
SNRNP27 is in a complex with DHX15 (CORUM) [PMID 12226669]; DHX16 (CORUM) [PMID 12226669]; DHX38 (CORUM) [PMID 12226669]; DHX8 (CORUM) [PMID 12226669]; DHX9 (CORUM) [PMID 12226669]; DNAJC8 (CORUM) [PMID 12226669]; EFTUD2 (IntAct/CORUM) [PMID 12226669, 14681455, 26912367, 30765414, 30975767]; EIF4A3 (CORUM) [PMID 12226669]; ESS2 (CORUM) [PMID 12226669]; HTATSF1 (CORUM) [PMID 12226669]; IGF2BP3 (CORUM) [PMID 12226669]; IK (CORUM) [PMID 12226669]; ISY1 (CORUM) [PMID 12226669]; LSM2 (IntAct/CORUM) [PMID 12226669, 14681455, 26912367, 30765414, 30975767]; LSM3 (IntAct/CORUM) [PMID 12226669, 14681455, 26912367, 30765414, 30975767]; LSM4 (IntAct/CORUM) [PMID 12226669, 14681455, 26912367, 30765414, 30975767]; LSM5 (IntAct) [PMID 14681455, 26912367, 30765414, 30975767]; LSM6 (IntAct/CORUM) [PMID 12226669, 14681455, 26912367, 30765414, 30975767]; LSM7 (IntAct/CORUM) [PMID 12226669, 14681455, 26912367, 30765414, 30975767]; LSM8 (IntAct) [PMID 14681455, 26912367, 30765414, 30975767]; LUC7L3 (CORUM) [PMID 12226669]; MAGOH (CORUM) [PMID 12226669]; MFAP1 (CORUM) [PMID 12226669]; MOV10 (CORUM) [PMID 12226669]; MTREX (CORUM) [PMID 12226669].
SNRNP27 is in a complex with NCBP1 (CORUM) [PMID 12226669]; NCBP2 (CORUM) [PMID 12226669]; NUDT21 (CORUM) [PMID 12226669]; PABPC1 (CORUM) [PMID 12226669]; PAXBP1 (CORUM) [PMID 12226669]; PLRG1 (CORUM) [PMID 12226669]; PPIE (CORUM) [PMID 12226669]; PPIH (CORUM) [PMID 12226669]; PPIL1 (CORUM) [PMID 12226669]; PPIL2 (CORUM) [PMID 12226669]; PPIL3 (CORUM) [PMID 12226669]; PPM1G (CORUM) [PMID 12226669]; PPWD1 (CORUM) [PMID 12226669]; PRP4K (CORUM) [PMID 12226669]; PRPF18 (CORUM) [PMID 12226669]; PRPF19 (CORUM) [PMID 12226669]; PRPF3 (CORUM) [PMID 12226669]; PRPF31 (IntAct/CORUM) [PMID 12226669, 14681455, 26912367, 30765414, 30975767]; PRPF4 (IntAct/CORUM) [PMID 12226669, 14681455, 26912367, 30765414, 30975767]; PRPF40A (CORUM) [PMID 12226669]; PRPF6 (IntAct/CORUM) [PMID 12226669, 14681455, 26912367, 30765414, 30975767]; PRPF8 (IntAct/CORUM) [PMID 12226669, 14681455, 26912367, 30765414, 30975767]; PUF60 (CORUM) [PMID 12226669]; RBM15 (CORUM) [PMID 12226669]; RBM17 (CORUM) [PMID 12226669].
SNRNP27 is in a complex with RBM22 (CORUM) [PMID 12226669]; RBM25 (CORUM) [PMID 12226669]; RBM39 (CORUM) [PMID 12226669]; RBM42 (IntAct) [PMID 14681455, 26912367, 30765414, 30975767]; RBM8A (CORUM) [PMID 12226669]; RNPS1 (CORUM) [PMID 12226669]; SART1 (IntAct/CORUM) [PMID 12226669, 14681455, 26912367, 30765414, 30975767]; SF1 (CORUM) [PMID 12226669]; SF3A1 (CORUM) [PMID 12226669]; SF3A2 (CORUM) [PMID 12226669]; SF3A3 (CORUM) [PMID 12226669]; SF3B1 (CORUM) [PMID 12226669]; SF3B2 (CORUM) [PMID 12226669]; SF3B3 (CORUM) [PMID 12226669]; SF3B4 (CORUM) [PMID 12226669]; SF3B6 (CORUM) [PMID 12226669]; SLU7 (CORUM) [PMID 12226669]; SMNDC1 (CORUM) [PMID 12226669]; SMU1 (CORUM) [PMID 12226669]; SNRNP200 (IntAct/CORUM) [PMID 12226669, 14681455, 26912367, 30765414, 30975767]; SNRNP40 (IntAct/CORUM) [PMID 12226669, 14681455, 26912367, 30765414, 30975767]; SNRNP70 (CORUM) [PMID 12226669]; SNRPA (IntAct/CORUM) [PMID 12226669, 14681455, 26912367, 30765414, 30975767]; SNRPA1 (CORUM) [PMID 12226669]; SNRPB (IntAct/CORUM) [PMID 12226669, 14681455, 26912367, 30765414, 30975767].
SNRNP27 is in a complex with SNRPB2 (CORUM) [PMID 12226669]; SNRPC (CORUM) [PMID 12226669]; SNRPD1 (IntAct/CORUM) [PMID 12226669, 14681455, 26912367, 30765414, 30975767]; SNRPD2 (IntAct/CORUM) [PMID 12226669, 14681455, 26912367, 30765414, 30975767]; SNRPD3 (IntAct/CORUM) [PMID 12226669, 14681455, 26912367, 30765414, 30975767]; SNRPE (IntAct/CORUM) [PMID 12226669, 14681455, 26912367, 30765414, 30975767]; SNRPF (IntAct/CORUM) [PMID 12226669, 14681455, 26912367, 30765414, 30975767]; SNRPG (IntAct/CORUM) [PMID 12226669, 14681455, 26912367, 30765414, 30975767]; SNU13 (IntAct/CORUM) [PMID 12226669, 14681455, 26912367, 30765414, 30975767]; SNW1 (CORUM) [PMID 12226669]; SPEN (CORUM) [PMID 12226669]; SRRM1 (CORUM) [PMID 12226669]; SRRM2 (CORUM) [PMID 12226669]; SRRT (CORUM) [PMID 12226669]; SRSF1 (CORUM) [PMID 12226669]; SRSF11 (CORUM) [PMID 12226669]; SRSF2 (CORUM) [PMID 12226669]; SRSF3 (CORUM) [PMID 12226669]; SRSF4 (CORUM) [PMID 12226669]; SRSF5 (CORUM) [PMID 12226669]; SRSF6 (CORUM) [PMID 12226669]; SRSF7 (CORUM) [PMID 12226669]; SRSF9 (CORUM) [PMID 12226669]; SYF2 (CORUM) [PMID 12226669]; TCERG1 (CORUM) [PMID 12226669].
SNRNP27 is in a complex with TFIP11 (CORUM) [PMID 12226669]; THOC1 (CORUM) [PMID 12226669]; THOC2 (CORUM) [PMID 12226669]; THOC3 (CORUM) [PMID 12226669]; THOC5 (CORUM) [PMID 12226669]; THOC6 (CORUM) [PMID 12226669]; THOC7 (CORUM) [PMID 12226669]; TRA2B (CORUM) [PMID 12226669]; TRIR (CORUM) [PMID 12226669]; TXNL4A (IntAct/CORUM) [PMID 12226669, 14681455, 26912367, 30765414, 30975767]; U2AF1 (CORUM) [PMID 12226669]; U2AF2 (CORUM) [PMID 12226669]; U2SURP (CORUM) [PMID 12226669]; USP39 (IntAct/CORUM) [PMID 12226669, 14681455, 26912367, 30765414, 30975767]; VIRMA (CORUM) [PMID 12226669]; WBP11 (CORUM) [PMID 12226669]; WTAP (CORUM) [PMID 12226669]; XAB2 (CORUM) [PMID 12226669]; ZNF207 (CORUM) [PMID 12226669].